Organism: Homo sapiens
Source: miEAA, NPInter mature

microRNAs (1):
- hsa-miR-22-3p

microRNA set: NONHSAG042686
